Disease: cortisone reductase deficiency 2
Species: Saccharomyces cerevisiae S288C
Database: Alliance of Genome Resources disease annotations
Description: A cortisone reductase deficiency that is characterized by a failure to regenerate cortisol via the enzyme 11-beta-hydroxysteroid dehydrogenase, resulting in ACTH-mediated adrenal hyperandrogenism, and has material basis in autosomal dominant inheritance of heterozygous mutation in the 11-beta-hydroxysteroid dehydrogenase type I (HSD11B1) gene on chromosome 1q32.
Identifier: DOID:0090140
Synonyms: CORTRD2; HSD11B1-RELATED CONDITION
Parent terms: is a autosomal dominant disease; is a cortisone reductase deficiency
Evidence codes: IEA electronic annotation

Associated genes (2):
- IRC24 (sepiapterin reductase family protein IRC24): implicated via orthology, IEA based on HSD11B1 (Hsa)
- NRE1 (sepiapterin reductase family protein): implicated via orthology, IEA based on HSD11B1 (Hsa)
